Organism: Homo sapiens
Source: CellMarker 2.0
Tissue: Adipose tissue
Condition: normal

Marker genes (1):
- MCAM (melanoma cell adhesion molecule): reported as CD146; experiment (PMID 23766770)

Cell type: Mesenchymal progenitor cell, Adipose tissue
Cell Ontology: CL:0000134
Papers: Prospective isolation of murine and human bone marrow mesenchymal stem cells based on surface markers. Stem cells international 2013 (PMID 23766770)
